lateral mesodermal cell differentiation
Danio rerio, FishEnrichr library Phenotype GeneRIF

Set type: genes linked to the term through PubMed papers that mention both

Genes (11):
- bmp4 (bone morphogenetic protein 4)
- cdx4 (caudal type homeobox 4)
- fgf10b (fibroblast growth factor 10b)
- fgf3 (fibroblast growth factor 3)
- fgf8a (fibroblast growth factor 8a)
- fli1 (Fli-1 proto-oncogene, ETS transcription factor)
- lef1 (lymphoid enhancer binding factor 1)
- tbx5a (T-box transcription factor 5a)
- tcf7l1a (transcription factor 7 like 1a)
- tcf7l1b (transcription factor 7 like 1b)
- wnt2ba (wingless-type MMTV integration site family, member 2Ba)
